hsa-miR-1203
Homo sapiens, Enrichr library TargetScan microRNA 2017

Set type: predicted targets of a microRNA
Resource: http://www.targetscan.org/

Genes (702):
AAK1 ABCA3 ABCF2 ABCG4 ABHD2 ABHD8 ACAP3 ACSF3 ADAM15 ADAM19 ADAMTS2 ADAMTSL2 ADAP2 ADAT3 ADCY1 ADGRA1 ADGRG5 ADGRL1 ADM5 ADPRHL1 AEN AGAP3 AGK ALPI AMER1
ANAPC2 ANK1 ANTXR1 AP5Z1 ARC ARHGAP19 ARHGAP35 ARHGDIA ARHGEF18 ARRB1 ARX ASPNAT ATG13 ATP11A ATP6V0E2 ATXN1 AZU1 B3GALT6 B3GNT9 BAD BARHL1 BCAN BCL6 BDH1 BICRA
BOK BRD3 BRSK1 BST2 BTBD9 BTNL3 C10orf55 C11orf52 C11orf68 C17orf107 C1orf21 C1QL2 C21orf58 C2CD4A C2CD4B C2CD4C C8orf33 C8orf82 CACNA2D4 CACNG6 CADPS CALHM1 CALML5 CALN1 CAMK2A
CAMK2N2 CAMTA2 CANX CAPN1 CAPN12 CAPN6 CASKIN1 CBFA2T3 CBLN2 CCAR2 CCDC120 CCDC13 CCDC184 CCDC93 CCL25 CCND1 CD209 CD300A CD53 CD6 CDC123 CDKN2A CELF1 CELF3 CEND1
CERK CERS3 CGREF1 CHD2 CHD5 CHMP6 CHRM2 CHRNA2 CHRNA4 CKAP4 CLDN6 CLEC11A CLN8 CLPTM1 CMKLR1 CMTM4 CNGA2 CNNM4 CNOT11 CNPY3 COL11A2 COL18A1 COL6A3 COMT CORO6
CPLX1 CPNE6 CPT1B CRB2 CREBBP CRTAP CS CSF2RB CSRNP2 CTNND2 CXorf49 CXorf49B CYB561 CYP26B1 CYP27C1 CYS1 CYTH3 CYTH4 DBN1 DCAF4L1 DCAF4L2 DDX51 DEDD2 DEF8 DESI1
DGKD DGKZ DHTKD1 DHX15 DIP2C DIPK1C DLGAP2 DLGAP4 DLL4 DLX1 DLX3 DMRTA2 DMTN DMXL1 DNAJC11 DOCK8-AS1 DOK7 DOT1L DPEP1 DPY19L3 DPY19L4 DTNA DYNLRB1 EARS2 EDARADD
EDN1 EDN3 EEIG1 EFHD2 EFNA2 EHD2 EIF2B5 ELFN1 EMC8 ENGASE EPHA4 EPHA8 EPN3 EPS8L1 ESPN ESPNL EXTL3 EYA2 FAM110D FAM131B FBXL14 FBXL18 FBXO21 FECH FGFBP3
FGFR3 FIBP FKBP5 FLRT2 FLT1 FLT4 FOSL2 FOXC2 FOXK1 FOXS1 FRAT1 FRMD4B FRMPD4 FZD1 GAREM2 GAS1 GATA4 GATA5 GATD1 GGA1 GHDC GIGYF2 GIMAP1-GIMAP5 GIMAP5 GIPC3
GJC2 GLG1 GLI2 GM2A GNAO1 GNG7 GOLT1B GPER1 GPR35 GPR55 GPR68 GPRIN1 GRAP GRB10 GRIN2A GRIN2D H1-10 HAND1 HAND2 HAPLN3 HCRTR1 HDAC7 HES1 HES5 HES7
HEYL HGSNAT HIC2 HIP1 HIP1R HIPK2 HLX HMX2 HOXD8 HTRA3 HTT HYAL1 IBA57 ICA1L IFITM10 IGF2BP1 IGFBP5 IL18 IL21R IL38 ING5 INKA2 INO80E INPP5A INTS1
INTS5 IPO9 IRF4 IRGQ JADE2 JMJD4 KAT2A KAT5 KAZN KCNAB3 KCND1 KCNQ4 KCP KDM6B KIAA0040 KIAA1549 KIF17 KIF1A KIF21B KIF22 KLHL21 KLHL30 KPNA6 KREMEN1 KRT73
KRT80 KRT86 KRTAP10-8 KRTAP5-10 KRTAP5-11 KSR2 LAMP2 LBP LCA5 LCN15 LFNG LHX5 LIG1 LIMCH1 LIMD2 LIMK1 LINC02908 LINGO1 LMO4 LPCAT1 LRPAP1 LRRC58 LRRN4CL LSM10 LTO1
LZTS2 MAN2B1 MAP3K14 MAPK1 MAPK12 MAPKBP1 MAPRE3 MARCHF2 MARCHF6 MARK2 MASP2 MATN1 MC1R MCAM MCRIP1 MCTS1 MEAK7 MECP2 MED29 MEGF6 MGAT5B MGRN1 MICOS13 MIEF1 MIER2
MKNK1 MLC1 MLLT1 MLLT6 MLYCD MNT MNX1 MOG MPV17L2 MPZ MROH1 MSC MSH3 MTHFSD MTPN MTUS2 MXRA8 MYADML2 MYO10 MYO5A MYO5C NATD1 NBL1 NDC1 NDEL1
NEURL1B NFATC1 NFE2L1 NFIX NHLRC4 NHP2 NICN1 NKX2-3 NKX2-8 NKX3-2 NLRP1 NMT1 NOL11 NOL3 NPC2 NR4A2 NRG1 NRG2 NRXN3 NSMF NUBP1 NUCB1 NXN NYNRIN OCLN
OGFR OLIG3 OR2C3 ORMDL2 OSR1 OTOS OTUD3 P2RX1 P3H2 PADI2 PATJ PAX6 PBX2 PCDHA1 PCDHA10 PCDHA11 PCDHA12 PCDHA13 PCDHA2 PCDHA3 PCDHA4 PCDHA5 PCDHA6 PCDHA7 PCDHA8
PCDHA9 PCDHAC1 PCDHAC2 PDE4A PDE4C PDPK1 PDXK PEX14 PFKL PGAM5 PGBD5 PGPEP1 PHETA1 PHETA2 PHF13 PI16 PIF1 PIGM PIK3CD PIM3 PIP4K2B PIP5K1C PIP5KL1 PITHD1 PITPNM2
PLA2G2F PLCB3 PLCD3 PLEKHF1 PLIN4 PLIN5 PLK1 PODXL POFUT1 POFUT2 POLR3F POM121L12 POMT2 POU2F2 POU2F3 PPARA PPFIA3 PPHLN1 PPIE PPIF PPM1G PPP1R12C PPP1R16B PPP1R3C PPP4R4
PRDM16 PRICKLE2 PRKCA PRKN PRSS8 PRTN3 PRXL2B PSMF1 PTCH1 PTGDS PTH2 PTP4A3 PTPN2 PTPRF PTPRT PXMP4 QTRT2 RAB11FIP4 RAB15 RABIF RAI1 RALBP1 RAPGEF1 RAPGEF2 RASD1
RASSF10 RASSF2 RAVER1 RBM19 RBM38 REXO1 RFLNB RIMS1 RIMS3 RINL RNF207 RNF213 RNF216 RPP25 RPP38-DT RPTOR RRAS RRP1B RRP7A RUNX3 RXRA SAMD12 SAMD4A SAP130 SAPCD2
SART3 SBNO2 SCUBE1 SERF2 SERPIND1 SERPINE1 SETD1B SFRP2 SGSM1 SGSM2 SH3BP5L SH3GL1 SH3PXD2A SH3PXD2B SHF SHOX SIGLEC1 SIM2 SLC12A5 SLC12A7 SLC23A1 SLC24A2 SLC25A25 SLC25A34 SLC25A35
SLC2A4 SLC38A12 SLC39A13 SLC44A2 SLC44A4 SLC45A1 SLC49A3 SLC66A2 SLC6A20 SLC6A9 SLC8A1 SLIT1 SLN SMG7 SMOC1 SMU1 SMURF1 SNAP47 SNX1 SNX8 SOCS3 SOX1 SOX11 SOX12 SOX4
SOX6 SP6 SPACA7 SPATS2L SPCS3 SPDYE4 SPEF1 SPG7 SPIRE1 SPNS2 ST3GAL2 ST8SIA4 STAT5A STAU2 STK11 STRA6 STUM SYNDIG1 SYNRG SYT12 SYT15 SYT7 SZRD1 TAFA5 TAPBP
TAS1R1 TBC1D2B TBC1D30 TBX2 TCTN2 TDRKH TEAD2 TECPR2 TESK1 TESMIN TEX22 TFAP2A TGFB3 THAP3 TLE3 TLK2 TLX1 TLX2 TM9SF1 TMEM107 TMEM120B TMEM127 TMEM143 TMEM145 TMEM151B
TMEM164 TMEM174 TMEM184A TMEM184B TMEM184C TMEM185B TMEM229B TMEM44 TMUB1 TNFRSF10B TNK2 TNS1 TOLLIP TOM1 TONSL TP53 TRABD TRIM35 TRIM67 TRIP10 TRPM2 TRRAP TSC1 TSEN54 TSPAN14
TSPAN32 TSPAN4 TSPAN9 TSPEAR TTBK1 TTYH2 TUBA8 TWIST2 TXN2 UBAP1 UBE2J2 UGGT1 ULK1 UNC119 UNC5C USH1C VANGL2 VASH1 VPS35 VWA1 WDR91 WSCD1 XIAP XPNPEP2 XPNPEP3
ZBED1 ZBP1 ZBTB40 ZC3H7B ZCCHC4 ZCCHC8 ZDHHC23 ZDHHC8 ZFAND5 ZFX ZIC2 ZMYND8 ZNF106 ZNF24 ZNF275 ZNF282 ZNF407 ZNF469 ZNF490 ZNF512B ZNF516 ZNF555 ZNF609 ZNF618 ZNF688
ZNF696 ZNF853
